Relations of Homo sapiens CBLC in curated interaction databases, through Pathway Commons

CBLC interacts with ABI1 (IntAct) [PMID 20598684]; ABI2 (IntAct/BioGRID) [PMID 28514442, 33961781]; AKT1 (BioGRID) [PMID 28205554]; ATXN1 (IntAct) [PMID 32814053]; AURKA (BioGRID) [PMID 35149839]; AURKB (BioGRID) [PMID 35149839]; BAP1 (IntAct/BioGRID) [PMID 27107012]; BIRC2 (IntAct/BioGRID) [PMID 22493164]; BRK1 (IntAct/BioGRID) [PMID 28514442, 33961781]; CCDC6 (BioGRID) [PMID 18753381, 24466333]; CCND2 (BioGRID) [PMID 28205554]; CD2AP (BioGRID) [PMID 18753381]; CDK6 (BioGRID) [PMID 28205554]; CDKN2B (BioGRID) [PMID 28205554]; CHFR (IntAct/BioGRID) [PMID 22493164]; CKM (BioGRID) [PMID 20525694]; CRK (IntAct/BioGRID/HPRD) [PMID 10362357, 25814554]; CTTN (BioGRID) [PMID 36043996]; CYFIP1 (IntAct/BioGRID) [PMID 28514442, 33961781]; CYFIP2 (IntAct/BioGRID) [PMID 28514442, 33961781]; EGFR (BioGRID/HPRD) [PMID 10362357, 10571044, 22888118, 29945960, 31959764]; EPHA2 (BioGRID) [PMID 28205554]; ERBB2 (BioGRID) [PMID 28205554]; FGFR4 (BioGRID) [PMID 28205554]; FYN (BioGRID) [PMID 10571044].
CBLC interacts with GAK (IntAct/BioGRID) [PMID 28514442, 33961781]; GLIS2 (BioGRID) [PMID 28205554]; GRB2 (HPRD) [PMID 10086340]; ITCH (IntAct/BioGRID/HPRD) [PMID 12226085]; LATS2 (BioGRID) [PMID 28205554]; LPP (IntAct/BioGRID) [PMID 28514442, 33961781]; LYN (BioGRID/HPRD) [PMID 10362357]; MAP2K3 (BioGRID) [PMID 28205554]; MDM4 (BioGRID) [PMID 28205554]; MET (BioGRID) [PMID 22888118]; MGME1 (IntAct/BioGRID) [PMID 28514442, 33961781]; MYC (BioGRID) [PMID 28205554]; NACAD (IntAct/BioGRID) [PMID 21900206]; NCKAP1 (IntAct/BioGRID) [PMID 28514442, 33961781]; NF2 (BioGRID) [PMID 28205554]; NFIC (BioGRID) [PMID 28205554]; NSD3 (BioGRID) [PMID 28205554]; OTUD6A (BioGRID) [PMID 23105109]; OXA1L (IntAct/BioGRID) [PMID 21988832]; PCM1 (BioGRID) [PMID 18753381, 24466333]; PDLIM7 (BioGRID) [PMID 24466333]; RAF1 (BioGRID) [PMID 28205554]; RET (BioGRID) [PMID 18753381, 24466333]; SH3GL3 (IntAct/BioGRID) [PMID 21900206]; SHC1 (IntAct/BioGRID) [PMID 21900206].
CBLC interacts with SPRY2 (HPRD) [PMID 12234920]; SRC (BioGRID/HPRD) [PMID 9988270, 14661060, 20525694, 22888118]; STK11 (BioGRID) [PMID 28205554]; TARDBP (IntAct) [PMID 32814053]; TERT (BioGRID) [PMID 28205554]; TGFB1I1 (BioGRID) [PMID 23145173, 24831009]; TOP3B (BioGRID) [PMID 35748872]; TP53 (BioGRID) [PMID 28205554]; TRAF4 (IntAct/BioGRID) [PMID 22493164]; TRIM46 (IntAct/BioGRID) [PMID 22493164]; TRIP6 (BioGRID) [PMID 23145173]; UBC (BioGRID) [PMID 14661060]; UBE2D1 (BioGRID) [PMID 14661060]; UBE2D2 (BioGRID) [PMID 14661060, 20525694]; UBE2D3 (BioGRID) [PMID 14661060]; UBE2H (IntAct/BioGRID) [PMID 19549727]; UBE2I (IntAct/BioGRID) [PMID 19549727]; UBE2K (IntAct/BioGRID) [PMID 19549727, 32814053]; UBE2L3 (IntAct/BioGRID) [PMID 19549727]; UBE2L6 (IntAct/BioGRID) [PMID 19549727]; UBE2R2 (IntAct/BioGRID) [PMID 19549727]; USP2 (BioGRID) [PMID 23105109]; USP21 (BioGRID) [PMID 23105109]; WASF1 (IntAct/BioGRID) [PMID 28514442, 33961781]; WASF2 (IntAct/BioGRID) [PMID 28514442, 33961781].
CBLC interacts with YES1 (IntAct/BioGRID) [PMID 32296183]; ZAP70 (BioGRID) [PMID 22888118]; ZNHIT2 (IntAct/BioGRID) [PMID 28514442, 33961781].